cyclosporin A
Homo sapiens, DSigDB

Evidence: text mining of abstracts

Genes named with it (192):
- ABCA1: PMID 23153588, 22124574, 22147139, 22470391, 23410723, 23313729
- ABCB11: PMID 20147439, 24652646, 19853032, 21216355, 19706322, 19706322
- ABCC2: PMID 21191769, 21605668, 21961530, 19499568, 23953030, 20089784
- ABCC3: PMID 21191769, 19853032, 23396419, 20190417, 23129211, 24036158
- ABCG2: PMID 23907487, 20150589, 20089784, 20089784, 21488686, 23415901
- ABO: PMID 21080866, 23617703, 21846461, 24727336, 19862528, 20942266
- ACE: PMID 24555559, 23280075, 21298518, 21434571, 23440812, 20238228
- ACKR5: PMID 21034351, 20206695, 20206695, 20722564, 20851384, 22085688
- ADAMTS13: PMID 23121663, 23144461, 23994977, 23994977, 20335786, 20399168
- AGT: PMID 23106187, 23106187, 21298017, 21298017, 20708731, 22416178
- AKR1B1: PMID 21735754, 20023700, 22549095, 19788508, 19938012, 21039766
- ALB: PMID 23194328, 25002376, 22446981, 22016592, 20436708, 21911126
- ANC: PMID 21518497, 21663651, 22160016, 24734085, 23815925, 20524094
- APP (amyloid beta precursor protein): PMID 20056704, 21888018, 22158076, 22901676, 23595141, 22100870
- ATF3 (activating transcription factor 3): PMID 20485437, 21406393, 24509533, 24509533, 24768635, 24768635
- ATP1B1: PMID 22360349, 21559518, 21920352, 24555822, 21826197, 24259257
- ATP8A2: PMID 23804450, 22364019, 24979777, 20725852, 20151196, 20630132
- AURKB: PMID 24554116, 20233320, 23498817, 20427760, 20683390, 20457265
- B3GAT1: PMID 20516727, 23827115, 22185802, 24618699, 20542069
- BBS9: PMID 24843186, 20838535, 20589784, 21434571, 21680259, 22767117
- BCL2: PMID 21615547, 24108442, 20884027, 21434313, 21831160, 23869083
- BCL2L1: PMID 21613783, 20561923, 24603333, 21270755, 23295863, 20718735
- BDNF-AS (BDNF antisense RNA): PMID 22586092, 24803143, 24244623, 20152054, 20361354, 21725237
- BEST1: PMID 23280075, 23185260, 25020690, 22483458, 23804750, 20385230
- CASP3: PMID 20361931, 23987487, 21328998, 23600606, 23268549, 21068143
- CASP8: PMID 21737632, 20691286, 22044063, 21270755, 19942342, 21514013
- CASP9: PMID 23516491, 23423267, 22076303, 22013052, 24582363, 20169117
- CBL: PMID 23830897, 21307294, 21232041, 21232041, 21558877, 20505521
- CBX8: PMID 21294074, 21948980, 20571029, 23014991, 23951286
- CCL11: PMID 20832583, 20832583, 20335611, 23352844, 20826153, 23676782
- CCL17: PMID 22280511, 21458107, 21483789, 24786238, 20335611, 23352844
- CCL5: PMID 24050896, 21483789, 24947514, 24947514, 23726287, 23985769
- CCN2: PMID 20658037, 19816049, 23173258, 22315658, 22480837, 22747784
- CCR5: PMID 22875513, 22124337, 20060322, 21307294, 22471287, 22842003
- CD28 (CD28 molecule): PMID 22300534, 21449628, 21756939, 24047754, 22151353, 23377669
- CD34 (CD34 molecule): PMID 21440750, 21898174, 22155111, 20084457, 23665451, 23904308
- CD4: PMID 20177343, 22821819, 20697324, 24035595, 24211610, 23724161
- CD55: PMID 22430088, 22812226, 19951968, 23628047, 21232621, 24703255
- CD68: PMID 20118845, 20620545, 23858422, 23594934, 21725237, 21094802
- CD86: PMID 20634298, 24246661, 24573171, 24985179, 20230790
- CD8A: PMID 22721496, 20118845, 22821819, 20697324, 24035595, 23724161
- CDH2: PMID 19816049, 24374452, 23788374, 22480837, 21308804, 21308804
- CDT1: PMID 20540526, 22079035, 20336065, 20336065, 24724465, 24724465
- CEBPZ: PMID 21613783, 23318599, 22573382, 21959050, 21221615, 21221615
- CSF2: PMID 21383649, 23024272, 22790136, 22790136, 23530471, 23530471
- CSF3: PMID 20605588, 23597461, 23686628, 19900571, 22360602, 21292035
- CSH1: PMID 21605346, 23323581, 23773054, 22286813, 23620110, 21787453
- CXXC1: PMID 21968143, 22221192, 23788374, 23124115, 22126908, 22036853
- CYCS: PMID 20361931, 22558504, 20884027, 20151196, 21328998, 21317634
- CYGB: PMID 24659179, 20368718, 20444044, 23855593, 21443601, 22257149
- CYP2B6: PMID 24659179, 24180243, 23354713, 23179780, 24113891, 24061445
- CYP2C8 (cytochrome P450 family 2 subfamily C member 8): PMID 20588203, 21161198, 20368718, 19933691, 20970643, 24691060
- CYREN: PMID 22272553, 23024391, 19894074, 20444751, 23971457, 24250211
- DDR2: PMID 19622065, 20336617, 20415827, 23331682, 20361354, 25009566
- DECR1: PMID 21549140, 23720343, 20231142, 21111734, 20557081, 21869731
- DIANPH: PMID 21696036, 23340267, 21654161, 22916605, 24826952, 20540024
- DLD: PMID 21468162, 20599982, 23375289, 20118782, 21371293, 23726609
- DNMT1: PMID 24108442, 20855509, 20653678, 23450662, 21988410, 21988494
- DNTT: PMID 22210426, 24163074, 22549095, 19766721, 20966765
- DPP4: PMID 22273590, 21781066, 21781066, 21781066, 22056790, 22056790
- DSC2 (desmocollin 2): PMID 22227025, 23134420, 23134420, 24286081, 23436429, 19914243
- EDN1: PMID 20540642, 23353150, 23353150, 23041290, 23041290, 21929645
- EGF: PMID 20074161, 24353324, 22796578, 23183468, 22470391, 22634404
- EGFR: PMID 22634404, 24011632, 20645524, 20231142, 23725851, 24408866
- EPHB2: PMID 22470391, 22315658, 22542660, 21606250, 22555451, 23684917
- F9: PMID 24365983, 22796578, 24817934, 22565846, 20708731, 20561923
- FN1: PMID 19778329, 21851416, 23146841, 23788374, 21308804, 23039895
- FOXP3: PMID 22952774, 23667148, 22172253, 21094858, 23028916, 23403703
- GFAP: PMID 24175475, 21124963, 21864394, 21359433, 23594934, 19437409
- GLI2: PMID 20211241, 21792367, 22238232, 23777496, 20206695, 24947514
- GPX1: PMID 21782974, 20139407, 22034142, 20954827, 21287576, 23404080
- GYPE: PMID 20431509, 21190834, 22327003, 22327003, 23886114, 20939765
- HBB: PMID 24285674, 23617703, 22188527, 24975341, 20720518, 23619735
- HEBP1: PMID 24964791, 24964791, 23238060, 23783243, 21172416, 24509533
- HK1: PMID 19816912, 21365420, 22158076, 22902721, 22580614, 24508724
- HLP: PMID 19898510, 23841924, 24691060, 21883002, 23590720, 23354298
- HMOX1: PMID 21693311, 21693311, 23125915, 23125915, 23752066, 23231766
- HPD: PMID 22928660, 20554781, 22527635, 24831011, 22151353, 22068796
- HSPA5: PMID 23250754, 21613783, 23318599, 22573382, 23428559, 21221615
- ICAM1: PMID 21911813, 21623432, 23845694, 22616995, 22822477, 22822477
- IDE: PMID 22999867, 24768148, 21678407, 21678407, 22166375, 20530871
- IFNA1: PMID 22821730, 21704160, 23226545, 23778874, 24666466, 22222052
- IFNA17: PMID 20411806, 20565374, 22520021, 23620378, 22704834, 21819489
- IFNG: PMID 20563916, 24573171, 20516727, 20388323, 20388323, 20187910
- IFNL3: PMID 23011083, 22222052, 22425702, 23722013, 23722013
- IGLL2P: PMID 22295178, 23726592, 24266855, 21242885, 20500799, 24821146
- IL10: PMID 21196310, 21365122, 21094858, 22202024, 22788126, 21895445
- IL13: PMID 21178983, 21178983, 23331973, 24583134, 24583134, 20391114
- IL15 (interleukin 15): PMID 23028916, 21799534, 22502817, 21190991, 22607938, 20736080
- IL1B: PMID 20124475, 19882666, 20639703, 19995929, 20722564, 20561905
- IL2: PMID 21304046, 22791465, 21802460, 22538855, 22092633, 21196310
- IL27: PMID 21296982, 21802460, 22983163, 21178983, 23125915, 23292810
- IL2RA: PMID 24374105, 20197016, 24108442, 20416188, 21285761, 24390326
- IL2RB: PMID 24829794, 19758343, 22123748, 22374655, 20091551, 24456049
- IL3: PMID 20605588, 23024272, 24732379, 21232621, 23292581, 23292581
- IL36G (interleukin 36 gamma): PMID 23402791, 21864268, 23777496, 20590580, 24777571, 22577075
- IL4: PMID 22092633, 24139939, 24035595, 21557295, 21816902, 20565374
- IL5 (interleukin 5): PMID 22701866, 23294179, 20023576, 23669338, 23352844, 23201068
- IL6: PMID 22802026, 21779731, 22205605, 21557295, 19939655, 21787453
- INS (insulin): PMID 20177343, 21615547, 22538855, 20440520, 20304085, 23723082
- IRF6: PMID 21560359, 20889801, 21249305, 23689317, 20357250, 20402674
- ISYNA1: PMID 20124475, 22019501, 23689317, 20138021, 22873047, 22564630
- KRIT1: PMID 23823650, 20056780, 22198507, 23115171, 19880376, 19907416
- KRT10: PMID 19626032, 20681522, 21084295, 23224887, 23352844, 20647544
- KRT6B: PMID 21677130, 23318980, 21343230, 20417773, 24655997, 23282408
- LCN1: PMID 22238655, 24573171, 23910624, 24385389, 24385389
- LCN2: PMID 20072790, 25072153, 23683031, 23755172, 24971338, 22294776
- LDHA: PMID 20870030, 22575519, 23267798, 23528280, 20633034, 20633034
- MAPK3: PMID 24133577, 19955189, 23707520, 21871105, 21880834, 23558220
- MMP2: PMID 21883230, 22525800, 24228106, 22495096, 22564605, 21763265
- MMP3: PMID 19778329, 19778329, 20089806, 20089806, 22564605, 23625833
- MMP9: PMID 20795858, 22673852, 22673852, 23415779, 23351884, 23351884
- MMVP1: PMID 22685264, 20551288, 23376809, 21354304, 20190417, 21863293
- MPO: PMID 20074161, 21942970, 21087963, 23373548, 21327706, 20804404
- MTOR: PMID 22941325, 21911134, 24847056, 21514135, 24333142, 23985719
- MTR: PMID 21901318, 19437409, 21689489, 20829083, 23328061
- MTX1: PMID 22609886, 20416188, 22393128, 23815925, 20450649, 21044434
- NANS: PMID 20303792, 23819827, 21779731, 24389906, 23331687, 24677989
- NDUFA5 (NADH:ubiquinone oxidoreductase subunit A5): PMID 24128672, 21362444, 20096298, 21645518, 22086148, 23951286
- NELFCD: PMID 22999867, 21411341, 24391042, 24216172, 20565374, 23402791
- NFAT5: PMID 20583270, 21267404, 24204950, 21912224, 21514407, 21851826
- NFATC1: PMID 24670298, 22068911, 21678407, 22778954, 23340267, 20583270
- NFATC2: PMID 20007805, 22718120, 24551078, 21423799, 22687422, 22171718
- NFATC3: PMID 22642569, 21775483, 24204950, 21295565, 21514407, 20495147
- NFATC4: PMID 22586092, 21898397, 21775483, 24583134, 21514407, 21603612
- NFKB1: PMID 20734536, 19924402, 19896536, 20506525, 19763573, 20416375
- NFKB2: PMID 20806822, 21989206, 20237458, 19763573, 21912224, 24335929
- NFKBIL1 (NFKB inhibitor like 1): PMID 22638872, 20540932, 20540932, 22221095, 22221095, 22240838
- NONO: PMID 20439767, 21396746, 19857522, 19857522, 22814107, 21782028
- NPHS2: PMID 24519673, 20798252, 21171529, 21171529, 22798086, 23468032
- NUP214: PMID 22230044, 22554675, 21624207, 21262237, 21445930, 20659088
- OPTN: PMID 23415779, 20547965, 23743217, 23336303, 23910910, 19751953
- PARP2 (poly(ADP-ribose) polymerase 2): PMID 21343230, 22971741, 22580614, 23353700, 23438824, 22446899
- PCNA: PMID 23782056, 20620545, 24133577, 21198643, 23622648, 21131897
- PDE4A: PMID 22577075, 20647544, 23258544, 24566842, 23580094
- PDSS2: PMID 20410216, 23804750, 22509855, 22509855, 21605084
- PGP: PMID 20418503, 23778874, 21737632, 22945875, 24633087, 20735992
- PITX1 (paired like homeodomain 1): PMID 22054202, 23709375, 23557696, 20620573, 23285477, 22398071
- PLAU: PMID 23238060, 24500387, 23015147, 20169117, 20966123, 23689570
- PLCB4: PMID 22958322, 22909012, 20801878, 24800945, 24800945, 21062675
- PLXNA3: PMID 21092554, 22475641, 22299390, 24890463, 21839245, 24304374
- POLD3: PMID 20132841, 22954804, 22954804, 21559518, 20352119, 23152499
- POLD4: PMID 21094859, 22210918, 24596247, 22271223, 24167561, 21075198
- POMC: PMID 22475105, 23832471, 21689489, 23813556, 21132646, 23449768
- PPARG: PMID 21945104, 20145903, 23442254, 23752066, 21895605, 21030271
- PPIA: PMID 19857522, 21692492, 23519664, 23519664, 21337480, 21489988
- PPIF: PMID 24744855, 24979777, 20725852, 20626725, 24915078, 24900244
- PPIG (peptidylprolyl isomerase G): PMID 23590720, 24725868, 21309470, 23252948, 20840389, 22046132
- PPP1R2: PMID 20920550, 21801302, 19626032, 22673490, 21406393, 23866612
- PR@: PMID 24975341, 22080620, 24601700, 22944472, 23449768
- PRDX2: PMID 21558416, 21718948, 22991524, 23834842, 23834842, 21318225
- PRRT2: PMID 21756913, 25076913, 20229133, 21674474, 22155090, 23744075
- PTGS1: PMID 20668000, 23106529, 24817082, 23190385, 20421389
- PTH: PMID 23140314, 20562737, 21486615, 24348262, 21691056, 23800747
- RAPGEF5 (Rap guanine nucleotide exchange factor 5): PMID 22198496, 19878094, 20420794, 21992533, 22797101, 20597926
- RHO (rhodopsin): PMID 20920550, 22943862, 21744181, 22624910, 22934741, 24073331
- RNASEH2A: PMID 22572818, 20485437, 21674474, 20237458, 20506525, 24509533
- RNY4: PMID 23866612, 20551288, 20231142, 21447388, 23376809, 21863293
- ROCK1: PMID 22555041, 23985719, 21332552, 20139407, 22062948, 22194945
- ROS1: PMID 23804450, 22437740, 20668412, 24964791, 22032839, 22525373
- SAA1: PMID 21871837, 21541024, 23554855, 23361447, 22339914, 21099214
- SLC10A1: PMID 24342612, 24652646, 24375637, 23881596, 19706322, 23129211
- SLC17A5: PMID 21434313, 23875940, 20089655, 23498831, 24961029, 24082890
- SLC25A16: PMID 24915078, 23492557, 19860445, 19798576, 22506922, 20127170
- SLC25A20: PMID 25055565, 23530408, 23590444, 21516829, 21104337, 22364019
- SLC52A2: PMID 20107201, 24362900, 20354687, 22624503, 20599501, 24088131
- SLC7A1 (solute carrier family 7 member 1): PMID 19883798, 24801399, 20139407, 22239125, 20136702, 21964737
- SLCO1A2: PMID 22189899, 22240838, 20448812, 20610891, 21430235, 21710988
- SLCO2B1: PMID 23179780, 23881596, 21430235, 21710988, 23129211
- SOD1: PMID 23436429, 21292036, 20139407, 20448265, 22285391, 24961029
- SPARC: PMID 20874056, 21980535, 22803008, 23519467, 24774733, 22008466
- SRL: PMID 20515568, 22629148, 21095450, 20549136, 20232105, 22213594
- STAT3: PMID 20960209, 20960209, 20589831, 24618699, 24272483, 20216170
- TAOK1: PMID 20734536, 24133577, 25059226, 23388157, 21674474, 21434893
- TCOF1: PMID 19782144, 21426898, 21426898, 22669532, 22669532, 23158791
- TFRC: PMID 24374105, 22055392, 23292581, 21596928, 21596928
- THM: PMID 23237872, 19816912, 20166870, 21646776, 22073609, 20622490
- TLR4: PMID 22903029, 22611159, 22525195, 20357250, 20573295, 23894100
- TMED1: PMID 19622065, 21281446, 24735534, 24982547, 22564366, 20194728
- TNF: PMID 22802026, 23005254, 20236315, 19840298, 25021425, 20211241
- TP53: PMID 22564602, 20832539, 23322110, 22670173, 23448605, 22564603
- TRAPPC9: PMID 21398160, 24234432, 22514248, 22314429, 22525373, 23355260
- TRIM5: PMID 20410272, 20410272, 20962083, 23665451, 22909012, 22174692
- USO1: PMID 24842525, 23503532, 22462486, 20535148, 23165494, 22628189
- VCAM1: PMID 22019501, 22616995, 22822477, 20335611, 20457265, 20457265
- VEGFA: PMID 24632797, 21692632, 21617191, 23125915, 23947915, 20554520
- VEGFC: PMID 23167600, 22959907, 22959907, 22572818, 22572818
- VIM: PMID 24175475, 23018139, 23777935, 21719789, 21359433, 20535850
- VIPR1: PMID 23795277, 21985773, 22564819, 23014991, 22038646, 22739174
- WDTC1: PMID 22208177, 20725852, 22733015, 24557940, 23106529, 19664589
- WLS: PMID 23085309, 20150589, 20947180, 24596624, 24811006, 24811006
- WT1: PMID 21298518, 21135860, 20798252, 20191369, 21499692, 20419325
